microRNA set: mir-873
Species: Rattus norvegicus
Database: miEAA, miRBase Family precursor

microRNAs (1):
- rno-mir-873
